# TG(18:3(6Z,9Z,12Z)/18:3(9Z,12Z,15Z)/22:6(4Z,7Z,10Z,13Z,16Z,19Z))

Organism: Homo sapiens
Source: Harmonizome dataset HMDB Metabolites of Enzymes
Set type: metabolite
Association: protein-metabolite associations by manual literature curation
Measurement: association by literature curation

Genes (34):
APOA4, PNLIP, CETP, MOGAT1, APOC3, MOGAT2, PNPLA4, LIPE, LIPA, APOA5, CPT1B, DGAT1, APOE, PNLIPRP2, PNPLA3, SLC27A1, DGAT2, CEL, CPT2, APOB, PLB1, MOGAT3, MTTP, LPL, LIPF,
CD36, APOA1, PNLIPRP1, MGLL, CES1, LIPC, CPT1A, P4HB, LIPG

Link: http://www.hmdb.ca/metabolites/HMDB53179
